Organism: Homo sapiens
Source: Gene Ontology annotations
Aspect: biological process
Evidence codes: IEA electronic annotation; ISS sequence or structural similarity

Genes annotated directly (2):
- RAB37 (RAB37, member RAS oncogene family): involved in, ISS
- TUG1 (taurine up-regulated 1): involved in, IEA

Complexes and other annotated entities (4):
- sRNA (ENSG00000276965.1): involved in, IEA
- sRNA (ENSG00000275307.1): involved in, IEA
- sRNA (ENSG00000276057.1): involved in, IEA
- sRNA (ENSG00000276664.1): involved in, IEA

GO term: regulation of eye photoreceptor cell development
Any process that modulates the frequency, rate or extent of eye photoreceptor development.
Identifier: GO:0042478
Synonyms: regulation of eye photoreceptor development
Parent terms: is a regulation of photoreceptor cell differentiation; is a regulation of cell development
Regulates: regulates eye photoreceptor cell development
